skin disease
Xenopus tropicalis, Alliance of Genome Resources disease annotations

An integumentary system disease that is located in skin.

Identifier: DOID:37
Synonyms: dermatoses; dermatosis; genodermatosis; skin and subcutaneous tissue disease; skin diseases; skin disorder
Parent terms: is a sensory system disease; is a integumentary system disease; is a Skin and Connective Tissue Diseases
Child terms with annotated genes: cutaneous lupus erythematosus (11); exanthem (5); Birt-Hogg-Dube syndrome (2); tyrosinemia type II (1); multiple cutaneous and mucosal venous malformations (1); autoimmune disease of skin and connective tissue (148); epidermal nevus (5); Frank-Ter Haar syndrome (1); pigmentation disease (136); dermatomyositis (43); filariasis (1); allergic cutaneous vasculitis (1); granulomatosis with polyangiitis (10); sweat gland disease (26); keratosis (129); dermatitis (203); facial dermatosis (1); scalp dermatosis (7); lipomatosis (9); photosensitivity disease (21); breast disease (550); mastocytosis (3); nail disease (28); hair disease (136); eyelid disease (58); localized scleroderma (6); chronic ulcer of skin (15); rosacea (2); Infectious Skin Diseases (108); Acneiform Eruptions (11); Skin Abnormalities (288); Metabolic Skin Diseases (30); Eczematous Skin Diseases (107); Skin Neoplasms (115); Erythema (61); Genetic Skin Diseases (572); Papulosquamous Skin Diseases (115); sebaceous gland disease (16); vascular skin disease (174)
Further genes annotated only to more specific terms: 1345
Evidence codes: IEA electronic annotation

Associated genes (32):
- actb (actin, beta): implicated via orthology, IEA based on ACTB (Hsa)
- cav1 (caveolin 1): implicated via orthology, IEA based on CAV1 (Hsa)
- cxcl10 (C-X-C motif chemokine ligand 10): marker via orthology, IEA based on CXCL10 (Hsa)
- cxcl9 (C-X-C motif chemokine ligand 9): marker via orthology, IEA based on CXCL10 (Hsa)
- cyld (CYLD lysine 63 deubiquitinase): implicated via orthology, IEA based on CYLD (Hsa)
- ercc2 (excision repair cross-complementation group 2): implicated via orthology, IEA based on ERCC2 (Hsa)
- fermt1 (FERM domain containing kindlin 1): implicated via orthology, IEA based on FERMT1 (Hsa)
- fgfr2 (fibroblast growth factor receptor 2): implicated via orthology, IEA based on FGFR2 (Hsa)
- fyn (FYN proto-oncogene, Src family tyrosine kinase): implicated via orthology, IEA based on Fyn (Mmu)
- hccs (holocytochrome c synthase): implicated via orthology, IEA based on HCCS (Hsa)
- igf1 (insulin like growth factor 1): implicated via orthology, IEA based on IGF1 (Hsa)
- il10 (interleukin 10): implicated via orthology, IEA based on IL10 (Hsa) | marker via orthology, IEA based on IL10 (Hsa)
- krt15 (keratin 15, gene 1): implicated via orthology, IEA based on KRT13 (Hsa)
- krt15.2 (keratin 15, type I gene 2): implicated via orthology, IEA based on KRT13 (Hsa)
- krt78 (keratin 78, gene 1): implicated via orthology, IEA based on KRT4 (Hsa)
- krt78.2 (keratin 78, gene 2): implicated via orthology, IEA based on KRT4 (Hsa)
- krt78.4 (keratin 78, gene 4): implicated via orthology, IEA based on KRT4 (Hsa)
- krt78.5 (keratin 78, gene 5): implicated via orthology, IEA based on KRT4 (Hsa)
- krt78.6 (keratin 78, gene 6): implicated via orthology, IEA based on KRT4 (Hsa)
- krt78.7 (keratin 78, gene 7): implicated via orthology, IEA based on KRT4 (Hsa)
- krt78.9 (keratin 78, gene 9): implicated via orthology, IEA based on KRT4 (Hsa)
- LOC105946148 (keratin, type II cytoskeletal I): implicated via orthology, IEA based on KRT4 (Hsa)
- mmp2 (matrix metallopeptidase 2): marker via orthology, IEA based on MMP2 (Hsa)
- mmp9.2 (matrix metallopeptidase 9 gene 2): marker via orthology, IEA based on MMP9 (Hsa)
- ngfr (nerve growth factor receptor): marker via orthology, IEA based on NGFR (Hsa)
- pgm2l1 (phosphoglucomutase 2-like 1): implicated via orthology, IEA based on PGM2L1 (Hsa)
- pkp1 (plakophilin 1): implicated via orthology, IEA based on PKP1 (Hsa)
- pomp (proteasome maturation protein): implicated via orthology, IEA based on POMP (Hsa)
- rasa1 (RAS p21 protein activator (GTPase activating protein) 1): implicated via orthology, IEA based on RASA1 (Hsa)
- sod2 (superoxide dismutase 2): implicated via orthology, IEA based on SOD2 (Hsa)
- tnf (tumor necrosis factor): implicated via orthology, IEA based on TNF (Hsa) | marker via orthology, IEA based on TNF (Hsa)
- tp53 (tumor protein p53): implicated via orthology, IEA based on TP53 (Hsa)
